Transcription factor: FOXE1 (forkhead box E1)
Species: Homo sapiens
Database: ChEA3, ARCHS4 co-expression library
Content: the 300 genes whose expression follows the factor's most closely across public RNA-seq samples

Co-expressed genes (300):
TPO, TSHR, TG, SLC26A7, IYD, PAX8, INPP5J, SLC26A4, PKHD1L1, KCNJ16, GPRASP3P1, SLC25A29, NKX2-1, DIO1, PLA2R1, OTOS, LIPG, AFAP1L2, NPNT, BMP8A, DUOX1, PDE8B, GPX3, NMNAT1P1, SLA,
LRP2, DUOXA1, FNDC1, PLPP3, ATP13A4, DUOX2, SORD, MATN2, FZD1, RAPGEF3, PLEKHH1, CMTM4, ABCD1P5, TMT1A, SLC5A8, ENTREP1, PRKACG, RAP1GAP, CBX3P9, TFCP2L1, CRYGN, TP63, CLIC3, FGF6, TBX3,
COL23A1, KCNQ1, ZCCHC12, IRF6, ZNF804B, RRM2P2, RGL3, WDR72, ATOH8, ZBTB7C, VPS13D, SLC20A2, ITGA9, LRIG3, FCGBP, FOXN1, AFF1, KIAA1671, HIRA, CYBRD1, IRS1, VSTM4, CRYBG3, DIO2, CDC50B,
PTPRM, MTCH1, OR10J3, COL9A3, FTH1P23, ISM1, FAM167A, ARHGEF5, SASH1, FTH1P10, CDH1, TMEM245, KIAA1217, RRBP1, PARM1, PTCHD3, ATP1A1, ITPR3, MUC15, ATP5MC1P3, PTENP1, SEMA3D, SDC2, IL22RA2, PAX9,
SNX1, SFTA3, DGKI, RPL6P27, GALNT18, KRT7, TFF3, MROH1, RPL38, HMGA1P3, LPCAT2, ID4, ALS2CL, PKP1, PLXNB2, CREB3L2, SLCO2A1, HAS3, MXRA7, FGF21, MAOA, DHH, ARHGEF34P, PMS2, CORO6,
IL17REL, TRIM29, ID1, SLC5A5, HEG1, NIBAN2, CTNND1, COX5AP2, DOCK9, MOS, FGFRL1, DOCK1, CPQ, ELOA3P, CALR, SCNN1A, PPL, FZD6, LCN12, SBF1, B3GNT9, COL4A3, ABCC1, ITGA3, CBX3P4,
BCL2, MAGEA11, EVPL, SERPINB13, SORBS2, NHSL3, APLP2, TMPRSS11D, SLC5A3, COL4A4, ITGAV, IGSF1, SERPINA9, MMP15, WNT3A, LTBP4, UTRN, LTBP2, DEPTOR, SMAD3, GTF3C1, ANXA8L1, JUP, DSG3, TMPRSS11A,
CSTA, CASP12, AKR1B1P2, PEX12P1, IGFN1, EBF4, HDAC1P1, HMGA1P8, AKT2, BCAM, ZBTB4, RPL6P29, IFNL3, CELSR1, PERP, SEMA3F, VEGFC, LY6D, ADRA1B, LRP1B, TPCN1, KLF5, TOM1L2, IGHG1, MYOF,
LAMA5, WDR86, H2AX, GJB5, KRT18P3, CLDN3, SNTA1, ZC3H7B, ARHGEF12, GPR107, PDIA4, CNOT12, WSCD2, GTF2I, LAMB2, EPS8L2, RBM47, SEMA4B, LTBP3, TGM1, GLIS3, NID2, UBE2Z, ST3GAL1, ABCC12,
ECM1, CD24, TNXA, CAPN1, IVD, EPO, MYO5B, ATP8A1, CNTF, PPP1R13B, GML, CAV2, BMF, SYNE1, POR, ANXA8, SACK1H, NECTIN1, FOXL2, MSH4, RARG, RAD23B, NALF2, LYPD3, KCTD11,
RAB25, KRT15, SSR1P1, FLT4, DSP, GJB2, VDAC1P11, CD40, MPZL2, SORD2P, SLC27A4, SNX33, PKP3, WWC1, DPPA2, S100A13, PAPLN, GPRC5C, CGNL1, ARFGEF2, ATF4P4, VDAC1P1, DAB2IP, FLNB, ZNF750,
SDC4, PTPRF, SCX, COL7A1, MLEC, GJB3, SPINT2, SCPEP1, CD9, F11R, KREMEN2, TRMT9B, JAG2, TNN, NTN3, EFNA2, OBSL1, NAV2, MYH14, PLVAP, MAGEB3, TINAGL1, LGALS3BP, HHEX, ATP8B1
